microRNA set: Map3k1
Species: Mus musculus
Database: miEAA, miRTarBase mature

microRNAs (20):
- mmu-miR-376c-3p
- mmu-miR-466p-3p
- mmu-miR-181a-5p
- mmu-miR-129-5p
- mmu-miR-590-5p
- mmu-miR-1955-3p
- mmu-miR-686
- mmu-miR-3070-2-3p
- mmu-miR-465c-5p
- mmu-miR-465b-5p
- mmu-miR-340-5p
- mmu-miR-466b-3p
- mmu-miR-18b-5p
- mmu-miR-30e-5p
- mmu-miR-18a-5p
- mmu-miR-3070-3p
- mmu-miR-19b-3p
- mmu-miR-21a-5p
- mmu-miR-465a-5p
- mmu-miR-466c-3p
